Relations of Homo sapiens SMTN in curated interaction databases, through Pathway Commons

SMTN interacts with AAGAB (IntAct) [PMID 28877994]; AAK1 (IntAct) [PMID 28877994]; AASDHPPT (IntAct) [PMID 28877994]; ABLIM1 (IntAct) [PMID 28877994]; ABTB2 (BioGRID) [PMID 33961781]; ACAA1 (IntAct) [PMID 28877994]; ACAT1 (IntAct) [PMID 28877994]; ACLY (IntAct) [PMID 28877994]; ACTA1 (HPRD) [PMID 14523566]; ACTC1 (IntAct) [PMID 28877994]; ACTG1 (IntAct) [PMID 28877994]; ACTL8 (IntAct) [PMID 28877994]; ACTN1 (IntAct) [PMID 28877994]; ACTN4 (IntAct) [PMID 28877994]; ACTR1A (IntAct) [PMID 28877994]; ACTR2 (IntAct) [PMID 28877994]; ACTR3 (IntAct) [PMID 28877994]; ADA (IntAct) [PMID 28877994]; ADD1 (IntAct) [PMID 28877994]; ADD3 (IntAct) [PMID 28877994]; ADRM1 (IntAct) [PMID 28877994]; AGO2 (IntAct) [PMID 28877994]; AHCY (IntAct) [PMID 28877994]; AHNAK (IntAct) [PMID 28877994]; AHSA1 (IntAct) [PMID 28877994].
SMTN interacts with AIMP1 (IntAct) [PMID 28877994]; AIMP2 (IntAct) [PMID 28877994]; ALDOA (IntAct) [PMID 28877994]; ALG3 (IntAct) [PMID 29547901]; ALPG (IntAct) [PMID 28877994]; ALPI (IntAct) [PMID 28877994]; ANXA2 (IntAct) [PMID 28877994]; ANXA7 (IntAct) [PMID 28877994]; AP1B1 (IntAct) [PMID 28877994]; AP1G1 (IntAct) [PMID 28877994]; AP1M1 (IntAct) [PMID 28877994]; AP1M2 (IntAct) [PMID 28877994]; AP2A1 (IntAct) [PMID 28877994]; AP2A2 (IntAct) [PMID 28877994]; AP2B1 (IntAct) [PMID 28877994]; AP2M1 (IntAct) [PMID 28877994]; APEX1 (BioGRID) [PMID 28986522]; APOBEC3F (IntAct) [PMID 28877994]; APOE (IntAct) [PMID 28877994]; ARFGAP1 (IntAct) [PMID 28877994]; ARPC1A (IntAct) [PMID 28877994]; ARPC1B (IntAct) [PMID 28877994]; ARPC2 (IntAct) [PMID 28877994]; ASH2L (IntAct) [PMID 28877994]; ATP1A1 (IntAct) [PMID 28877994].
SMTN interacts with ATP1B3 (IntAct) [PMID 28877994]; ATP6AP1 (IntAct) [PMID 28877994]; ATP6V0A1 (IntAct) [PMID 28877994]; ATP6V0D1 (IntAct) [PMID 28877994]; ATP6V1A (IntAct) [PMID 28877994]; ATP6V1C1 (IntAct) [PMID 28877994]; ATXN2L (IntAct) [PMID 28877994]; AURKA (IntAct) [PMID 28877994]; B2M (IntAct) [PMID 28169297]; BAG5 (IntAct) [PMID 28877994]; BASP1 (IntAct) [PMID 28877994]; BIN1 (IntAct) [PMID 28877994]; BMP2K (IntAct) [PMID 28877994]; BOD1L1 (IntAct) [PMID 28877994]; BRCA1 (IntAct/BioGRID) [PMID 29656893]; BRMS1 (IntAct/BioGRID/HPRD) [PMID 16919237]; BST2 (IntAct) [PMID 28877994]; BTF3 (BioGRID) [PMID 33644029]; BUB3 (IntAct) [PMID 28877994]; BZW1 (IntAct) [PMID 28877994]; C10orf88 (IntAct) [PMID 28877994]; C1QBP (IntAct) [PMID 28877994]; C1orf198 (IntAct) [PMID 28877994]; C1orf35 (IntAct) [PMID 28877994]; CADM1 (IntAct) [PMID 28877994].
SMTN interacts with CALCOCO1 (IntAct) [PMID 28877994]; CALCOCO2 (IntAct) [PMID 28877994]; CALD1 (IntAct) [PMID 28877994]; CALR (IntAct) [PMID 28877994]; CAPRIN1 (IntAct) [PMID 28877994]; CAPZA1 (IntAct) [PMID 28877994]; CAPZA2 (IntAct) [PMID 28877994]; CAPZB (BioGRID) [PMID 35271311]; CASK (IntAct) [PMID 28877994]; CCAR2 (IntAct) [PMID 28877994]; CCNY (IntAct) [PMID 28877994]; CCT3 (IntAct) [PMID 28877994]; CCT5 (IntAct) [PMID 28877994]; CCT6A (IntAct) [PMID 28877994]; CCT8 (IntAct) [PMID 28877994]; CD2AP (IntAct) [PMID 28877994]; CD55 (IntAct) [PMID 28877994]; CDCA3 (IntAct) [PMID 28877994]; CDH1 (IntAct) [PMID 28877994]; CDK4 (IntAct/BioGRID) [PMID 26496610]; CEBPA (IntAct) [PMID 28877994]; CFAP184 (BioGRID) [PMID 33961781]; CFL1 (IntAct) [PMID 28877994]; CFTR (IntAct) [PMID 29924966]; CGN (IntAct) [PMID 28877994].
SMTN interacts with CHMP4B (IntAct) [PMID 28877994]; CHORDC1 (IntAct) [PMID 28877994]; CIAO1 (IntAct) [PMID 28877994]; CIAPIN1 (IntAct) [PMID 28877994]; CKAP4 (IntAct) [PMID 28877994]; CKB (IntAct) [PMID 28877994]; CLDND1 (IntAct) [PMID 28877994]; CLINT1 (IntAct) [PMID 28877994]; CLNS1A (IntAct) [PMID 28877994]; CLTA (IntAct) [PMID 28877994]; CLTB (IntAct) [PMID 28877994]; CLTC (IntAct) [PMID 28877994]; CLU (IntAct) [PMID 28877994]; CMAS (IntAct) [PMID 28877994]; CNN2 (IntAct) [PMID 28877994]; CNN3 (IntAct) [PMID 28877994]; CNP (IntAct) [PMID 28877994]; CNTN4 (IntAct) [PMID 28877994]; COBL (IntAct) [PMID 28877994]; COBLL1 (IntAct) [PMID 28877994]; COPG1 (IntAct) [PMID 28877994]; COPS3 (IntAct) [PMID 28877994]; COPS4 (IntAct) [PMID 28877994]; CORO1B (IntAct) [PMID 28877994]; CORO1C (IntAct) [PMID 28877994].
SMTN interacts with CPNE1 (IntAct) [PMID 28877994]; CPSF3 (IntAct) [PMID 28877994]; CRACD (IntAct) [PMID 28877994]; CRKL (IntAct) [PMID 28877994]; CSNK1A1 (IntAct) [PMID 28877994]; CSNK1D (IntAct) [PMID 28877994]; CSNK1G3 (IntAct) [PMID 28877994]; CSNK2A1 (IntAct) [PMID 28877994]; CTNNA1 (IntAct) [PMID 28877994]; CTNNB1 (IntAct) [PMID 28877994]; CTNND1 (IntAct) [PMID 28877994]; CTTN (IntAct) [PMID 28877994]; CXADR (IntAct) [PMID 28877994]; CXXC1 (IntAct) [PMID 28877994]; DAB2 (IntAct) [PMID 28877994]; DBN1 (IntAct) [PMID 28877994]; DCAF7 (IntAct) [PMID 28877994]; DCP1A (IntAct) [PMID 28877994]; DCP1B (IntAct) [PMID 28877994]; DCUN1D3 (IntAct) [PMID 28877994]; DDX1 (IntAct) [PMID 28877994]; DDX17 (IntAct) [PMID 28877994]; DDX20 (IntAct) [PMID 28877994]; DDX21 (IntAct) [PMID 28877994]; DDX3X (IntAct) [PMID 28877994].
SMTN interacts with DDX41 (IntAct) [PMID 28877994]; DDX42 (IntAct) [PMID 28877994]; DDX5 (IntAct) [PMID 28877994]; DDX6 (IntAct) [PMID 28877994]; DENND1A (IntAct) [PMID 28877994]; DHCR7 (IntAct) [PMID 28877994]; DHPS (IntAct) [PMID 28877994]; DHX15 (IntAct) [PMID 28877994]; DICER1 (IntAct) [PMID 28877994]; DLG1 (IntAct) [PMID 28877994]; DLST (IntAct) [PMID 28877994]; DNAJA1 (IntAct) [PMID 28877994]; DNAJA2 (IntAct) [PMID 28877994]; DNAJA3 (IntAct) [PMID 28877994]; DNAJB1 (IntAct) [PMID 28877994]; DNAJB11 (IntAct) [PMID 28877994]; DNAJB12 (IntAct) [PMID 28877994]; DNAJB2 (IntAct) [PMID 28877994]; DNMBP (IntAct) [PMID 28877994]; DPP4 (IntAct) [PMID 28877994]; DRG1 (IntAct) [PMID 28877994]; DSG2 (IntAct) [PMID 28877994]; DSP (IntAct) [PMID 28877994]; EDC3 (IntAct) [PMID 28877994]; EDC4 (IntAct) [PMID 28877994].
SMTN interacts with EEF1A1 (IntAct) [PMID 28877994]; EEF1D (IntAct) [PMID 28877994]; EEF1G (IntAct) [PMID 28877994]; EEF2 (IntAct) [PMID 28877994]; EGFR (BioGRID) [PMID 25754235]; EHD1 (IntAct) [PMID 28877994]; EIF2S1 (IntAct) [PMID 28877994]; EIF3A (IntAct) [PMID 28877994]; EIF3B (IntAct) [PMID 28877994]; EIF3D (IntAct) [PMID 28877994]; EIF3G (IntAct) [PMID 28877994]; EIF3H (IntAct) [PMID 28877994]; EIF3I (IntAct) [PMID 28877994]; EIF3J (IntAct) [PMID 28877994]; EIF3M (IntAct) [PMID 28877994]; EIF4A1 (IntAct) [PMID 28877994]; EIF4A3 (IntAct) [PMID 28877994]; EIF4B (IntAct) [PMID 28877994]; EIF4ENIF1 (IntAct) [PMID 28877994]; ELAVL1 (IntAct) [PMID 28877994]; EMD (IntAct) [PMID 28877994]; EML4 (IntAct) [PMID 28877994]; EMP2 (IntAct) [PMID 28877994]; EPB41L1 (IntAct) [PMID 28877994]; EPB41L2 (IntAct) [PMID 28877994].
SMTN interacts with EPB41L5 (IntAct) [PMID 28877994]; EPCAM (IntAct) [PMID 28877994]; EPN1 (IntAct) [PMID 28877994]; EPN3 (IntAct) [PMID 28877994]; EPRS1 (IntAct) [PMID 28877994]; EPS15 (IntAct) [PMID 28877994]; EPS15L1 (IntAct) [PMID 28877994]; EPS8L2 (IntAct) [PMID 28877994]; EPSTI1 (IntAct) [PMID 28877994]; ERAL1 (IntAct) [PMID 28877994]; ERLIN1 (IntAct) [PMID 28877994]; ERLIN2 (IntAct) [PMID 28877994]; ERP44 (IntAct) [PMID 28877994]; ESR2 (IntAct/BioGRID) [PMID 21182203, 29509190]; EWSR1 (BioGRID) [PMID 24999758]; EXOSC7 (IntAct) [PMID 28877994]; EXOSC8 (IntAct) [PMID 28877994]; EZR (IntAct) [PMID 28877994]; FAM221A (IntAct) [PMID 28877994]; FARP1 (IntAct) [PMID 28877994]; FASN (IntAct) [PMID 28877994]; FBXO22 (IntAct) [PMID 28877994]; FCHO2 (IntAct) [PMID 28877994]; FDFT1 (IntAct) [PMID 28877994]; FH (IntAct) [PMID 28877994].
SMTN interacts with FILIP1L (IntAct/BioGRID) [PMID 32296183]; FLII (IntAct) [PMID 28877994]; FLNA (IntAct) [PMID 28877994]; FLOT1 (IntAct) [PMID 28877994]; FLOT2 (IntAct) [PMID 28877994]; FMNL2 (IntAct) [PMID 28877994]; FMR1 (IntAct) [PMID 28877994]; FN3K (IntAct) [PMID 28877994]; FOLR1 (IntAct) [PMID 28877994]; FUS (IntAct) [PMID 28877994]; FXR1 (IntAct) [PMID 28877994]; G3BP1 (IntAct) [PMID 28877994]; G3BP2 (IntAct) [PMID 28877994]; GAK (IntAct) [PMID 28877994]; GANAB (IntAct) [PMID 28877994]; GAPDH (IntAct) [PMID 28877994]; GDI2 (IntAct) [PMID 28877994]; GEM (IntAct/BioGRID) [PMID 30833792]; GEMIN2 (IntAct) [PMID 28877994]; GEMIN4 (IntAct) [PMID 28877994]; GEMIN5 (IntAct) [PMID 28877994]; GEMIN8 (IntAct) [PMID 28877994]; GGH (IntAct) [PMID 28877994]; GIPC1 (IntAct) [PMID 28877994]; GJA1 (IntAct) [PMID 28877994].
SMTN interacts with GLDC (IntAct) [PMID 28877994]; GLG1 (IntAct) [PMID 28877994]; GLRX3 (IntAct) [PMID 28877994]; GNA11 (IntAct) [PMID 28877994]; GNA13 (IntAct) [PMID 28877994]; GNAI2 (IntAct) [PMID 28877994]; GNAI3 (IntAct) [PMID 28877994]; GNAQ (IntAct) [PMID 28877994]; GNAS (IntAct) [PMID 28877994]; GNB1 (IntAct) [PMID 28877994]; GNB2 (IntAct) [PMID 28877994]; GNPDA1 (IntAct) [PMID 28877994]; GPC1 (IntAct) [PMID 28877994]; GPC3 (IntAct) [PMID 28877994]; GPRC5A (IntAct) [PMID 28877994]; GPRC5C (IntAct) [PMID 28877994]; GSN (IntAct) [PMID 28877994]; GTF2I (IntAct) [PMID 28877994]; GULP1 (IntAct) [PMID 28877994]; H1-2 (IntAct) [PMID 28877994]; H1-5 (IntAct) [PMID 28877994]; HADHA (IntAct) [PMID 28877994]; HADHB (IntAct) [PMID 28877994]; HCFC1 (IntAct) [PMID 28877994]; HDLBP (IntAct) [PMID 28877994].
SMTN interacts with HELZ (IntAct) [PMID 28877994]; HIP1 (IntAct) [PMID 28877994]; HLA-A (IntAct) [PMID 28877994]; HNRNPA0 (IntAct) [PMID 28877994]; HNRNPA1 (IntAct) [PMID 28877994]; HNRNPA2B1 (IntAct) [PMID 28877994]; HNRNPA3 (IntAct) [PMID 28877994]; HNRNPAB (IntAct) [PMID 28877994]; HNRNPC (IntAct) [PMID 28877994]; HNRNPD (IntAct) [PMID 28877994]; HNRNPDL (IntAct) [PMID 28877994]; HNRNPF (IntAct) [PMID 28877994]; HNRNPH3 (IntAct) [PMID 28877994]; HNRNPK (IntAct) [PMID 28877994]; HNRNPL (IntAct) [PMID 28877994]; HNRNPM (IntAct) [PMID 28877994]; HRAS (IntAct) [PMID 34591642]; HSD17B4 (IntAct) [PMID 28877994]; HSDL2 (IntAct) [PMID 28877994]; HSP90AA1 (IntAct) [PMID 28877994]; HSP90AB1 (IntAct) [PMID 28877994]; HSP90B1 (IntAct) [PMID 28877994]; HSPA1A (IntAct) [PMID 28877994]; HSPA1B (IntAct) [PMID 28877994]; HSPA5 (IntAct) [PMID 28877994].
SMTN interacts with HSPA8 (IntAct) [PMID 28877994]; HSPA9 (IntAct) [PMID 28877994]; HSPBP1 (IntAct) [PMID 28877994]; HSPD1 (IntAct) [PMID 28877994]; HSPH1 (IntAct) [PMID 28877994]; HYCC1 (IntAct) [PMID 28877994]; IARS1 (IntAct) [PMID 28877994]; IDH1 (IntAct) [PMID 28877994]; IGF2BP1 (IntAct) [PMID 28877994]; IGF2BP2 (IntAct) [PMID 28877994]; IGF2BP3 (IntAct) [PMID 28877994]; ILF2 (IntAct) [PMID 28877994]; INPP5A (IntAct) [PMID 28877994]; IQGAP1 (IntAct) [PMID 28877994]; ITM2B (IntAct) [PMID 28877994]; JUP (IntAct) [PMID 28877994]; KCTD3 (IntAct) [PMID 28877994]; KHDRBS1 (IntAct) [PMID 28877994]; KHSRP (IntAct) [PMID 28877994]; KIF14 (BioGRID) [PMID 31586073]; KIF20A (BioGRID) [PMID 31586073]; KIF5B (IntAct) [PMID 28877994]; KIF7 (IntAct/BioGRID) [PMID 26496610]; KIN (IntAct) [PMID 28877994]; KPNA1 (IntAct) [PMID 28877994].
SMTN interacts with KPNA3 (IntAct) [PMID 28877994]; KPNB1 (IntAct) [PMID 28877994]; LACTB (IntAct) [PMID 28877994]; LAD1 (IntAct) [PMID 28877994]; LARP1 (IntAct) [PMID 28877994]; LASP1 (IntAct) [PMID 28877994]; LDHA (IntAct) [PMID 28877994]; LDHB (IntAct) [PMID 28877994]; LGALS8 (IntAct) [PMID 28877994]; LIMA1 (IntAct) [PMID 28877994]; LIMCH1 (IntAct) [PMID 28877994]; LMNA (IntAct/BioGRID) [PMID 28877994, 29568061]; LMNB1 (IntAct) [PMID 28877994]; LMO7 (IntAct) [PMID 28877994]; LRPAP1 (IntAct) [PMID 28877994]; LRPPRC (IntAct) [PMID 28877994]; LRRC59 (IntAct) [PMID 28877994]; LSM11 (IntAct) [PMID 28877994]; LSM14A (IntAct) [PMID 28877994]; LUZP1 (IntAct) [PMID 28877994]; MALSU1 (IntAct) [PMID 28877994]; MAP4 (IntAct) [PMID 28877994]; MAP7D2 (IntAct) [PMID 28877994]; MAPK1 (IntAct) [PMID 28877994]; MAPK14 (IntAct) [PMID 28877994].
SMTN interacts with MARCKS (IntAct) [PMID 28877994]; MARCKSL1 (IntAct) [PMID 28877994]; MATR3 (IntAct) [PMID 28877994]; MCM3 (IntAct) [PMID 28877994]; MCM5 (IntAct) [PMID 28877994]; MDH1 (IntAct) [PMID 28877994]; MDH2 (IntAct) [PMID 28877994]; MED4 (IntAct) [PMID 28877994]; MFGE8 (IntAct) [PMID 28877994]; MICALL1 (IntAct) [PMID 28877994]; MISP (IntAct) [PMID 28877994]; MOCOS (IntAct) [PMID 28877994]; MOV10 (IntAct/BioGRID) [PMID 22658674, 28877994]; MPRIP (IntAct) [PMID 28877994]; MSI2 (IntAct) [PMID 28877994]; MTUS1 (IntAct) [PMID 28877994]; MTUS2 (IntAct) [PMID 28877994]; MVP (IntAct) [PMID 28877994]; MYC (IntAct/BioGRID) [PMID 21150319, 29467282, 35013218]; MYH9 (IntAct) [PMID 28877994]; MYL12B (IntAct) [PMID 28877994]; MYL6 (IntAct) [PMID 28877994]; MYO18A (IntAct) [PMID 28877994]; MYO1B (IntAct) [PMID 28877994]; MYO1D (IntAct) [PMID 28877994].
SMTN interacts with MYO6 (IntAct) [PMID 28877994]; MYOF (IntAct) [PMID 28877994]; NACA (IntAct) [PMID 28877994]; NAGK (IntAct) [PMID 28877994]; NAP1L1 (IntAct) [PMID 28877994]; NAPA (IntAct) [PMID 28877994]; NAPG (IntAct) [PMID 28877994]; NCBP1 (IntAct) [PMID 28877994]; NCL (IntAct/BioGRID) [PMID 28877994, 30021884]; NDE1 (IntAct) [PMID 28877994]; NDUFS2 (IntAct) [PMID 28877994]; NECAP1 (IntAct) [PMID 28877994]; NHERF2 (IntAct) [PMID 28877994]; NLE1 (BioGRID) [PMID 37689310]; NPM1 (IntAct) [PMID 28877994]; NSF (IntAct) [PMID 28877994]; NUDC (IntAct) [PMID 28877994]; NUFIP2 (IntAct) [PMID 28877994]; NUMB (IntAct) [PMID 28877994]; NUP43 (BioGRID) [PMID 37689310]; NWD1 (IntAct) [PMID 28877994]; OAS1 (IntAct) [PMID 28877994]; OAT (IntAct) [PMID 28877994]; OCLN (IntAct) [PMID 28877994]; OCRL (IntAct) [PMID 28877994].
SMTN interacts with OGT (IntAct) [PMID 28877994]; OLA1 (IntAct) [PMID 28877994]; OSBPL8 (IntAct) [PMID 28877994]; P4HB (IntAct) [PMID 28877994]; PA2G4 (IntAct) [PMID 28877994]; PABPC1 (IntAct) [PMID 28877994]; PACSIN2 (IntAct) [PMID 28877994]; PAICS (IntAct) [PMID 28877994]; PALM (IntAct) [PMID 28877994]; PALM2AKAP2 (IntAct) [PMID 28877994]; PALM3 (IntAct) [PMID 28877994]; PALS1 (IntAct) [PMID 28877994]; PATL1 (IntAct) [PMID 28877994]; PAWR (IntAct) [PMID 28877994]; PBXIP1 (IntAct) [PMID 28877994]; PCBP1 (IntAct) [PMID 28877994]; PCBP2 (IntAct) [PMID 28877994]; PCNA (IntAct) [PMID 28877994]; PCYT1A (IntAct) [PMID 28877994]; PDHA1 (IntAct) [PMID 28877994]; PDLIM1 (IntAct) [PMID 28877994]; PDLIM2 (IntAct) [PMID 28877994]; PGD (IntAct) [PMID 28877994]; PGK1 (IntAct) [PMID 28877994]; PHB2 (IntAct) [PMID 28877994].
SMTN interacts with PHGDH (IntAct) [PMID 28877994]; PICALM (IntAct) [PMID 28877994]; PIK3C2A (IntAct) [PMID 28877994]; PIP (BioGRID) [PMID 33961781]; PLBD1 (IntAct) [PMID 28877994]; PLEKHA7 (IntAct) [PMID 28877994]; PLEKHG3 (IntAct) [PMID 28877994]; PLIN3 (IntAct) [PMID 28877994]; PLS1 (IntAct) [PMID 28877994]; PLS3 (IntAct) [PMID 28877994]; PML (BioGRID) [PMID 34795231]; PNN (IntAct) [PMID 28877994]; POLDIP2 (IntAct) [PMID 28877994]; PON2 (IntAct) [PMID 28877994]; POTEE (IntAct) [PMID 28877994]; PPA1 (IntAct) [PMID 28877994]; PPL (IntAct) [PMID 28877994]; PPME1 (IntAct) [PMID 28877994]; PPP1CA (IntAct) [PMID 28877994]; PPP1CB (IntAct) [PMID 28877994]; PPP1R12A (IntAct) [PMID 28877994]; PPP1R9B (IntAct) [PMID 28877994]; PPP2CB (IntAct) [PMID 28877994]; PPP2R1A (IntAct) [PMID 28877994]; PRKACA (IntAct) [PMID 28877994].
SMTN interacts with PRKAG1 (IntAct) [PMID 28877994]; PRMT1 (IntAct) [PMID 28877994]; PRMT5 (IntAct) [PMID 28877994]; PROCR (IntAct) [PMID 28877994]; PRPSAP2 (IntAct) [PMID 28877994]; PRSS8 (IntAct) [PMID 28877994]; PSMC5 (IntAct) [PMID 28877994]; PSMC6 (IntAct) [PMID 28877994]; PSMD11 (IntAct) [PMID 28877994]; PSMD13 (IntAct) [PMID 28877994]; PSMD6 (IntAct) [PMID 28877994]; PSMD7 (IntAct) [PMID 28877994]; PTBP1 (IntAct) [PMID 28877994]; PTEN (BioGRID) [PMID 15717329]; PURA (IntAct) [PMID 28877994]; QARS1 (IntAct) [PMID 28877994]; QPRT (IntAct) [PMID 28877994]; RAE1 (IntAct) [PMID 28877994]; RAI14 (IntAct) [PMID 28877994]; RALBP1 (IntAct) [PMID 28877994]; RALY (IntAct) [PMID 28877994]; RARS1 (IntAct) [PMID 28877994]; RBBP5 (IntAct/BioGRID) [PMID 28877994, 37689310]; RBM4 (IntAct) [PMID 28877994]; RCN1 (IntAct) [PMID 28877994].
SMTN interacts with RDX (IntAct) [PMID 28877994]; REPS1 (IntAct) [PMID 28877994]; RFC4 (IntAct) [PMID 28877994]; RIGI (BioGRID) [PMID 32513696]; RIPK4 (IntAct/BioGRID) [PMID 26972000]; RNF213 (IntAct/BioGRID) [PMID 30833792]; RNH1 (IntAct) [PMID 28877994]; RP2 (IntAct) [PMID 28877994]; RPL4 (IntAct) [PMID 28877994]; RPL5 (IntAct) [PMID 28877994]; RPL6 (IntAct) [PMID 28877994]; RPLP0 (IntAct) [PMID 28877994]; RPN1 (IntAct) [PMID 28877994]; RPRD1B (IntAct) [PMID 28877994]; RPSA (IntAct) [PMID 28877994]; RRBP1 (IntAct) [PMID 28877994]; RSPRY1 (IntAct) [PMID 28877994]; RTF2 (IntAct) [PMID 28877994]; SAFB (IntAct) [PMID 28877994]; SDC4 (IntAct) [PMID 28877994]; SEC13 (IntAct) [PMID 28877994]; SEC23A (IntAct) [PMID 28877994]; SEC23B (IntAct) [PMID 28877994]; SEC24C (IntAct) [PMID 28877994]; SEH1L (IntAct) [PMID 28877994].
SMTN interacts with SEMA7A (IntAct) [PMID 28877994]; SEPHS1 (IntAct) [PMID 28877994]; SEPTIN2 (IntAct) [PMID 28877994]; SEPTIN7 (IntAct) [PMID 28877994]; SERPINB1 (IntAct) [PMID 28877994]; SERPINH1 (IntAct) [PMID 28877994]; SET (IntAct) [PMID 28877994]; SETD1A (IntAct) [PMID 28877994]; SF1 (IntAct) [PMID 28877994]; SFPQ (IntAct) [PMID 28877994]; SGF29 (IntAct) [PMID 28877994]; SGTA (IntAct) [PMID 28877994]; SH3GL1 (IntAct) [PMID 28877994]; SH3KBP1 (IntAct) [PMID 28877994]; SHKBP1 (IntAct) [PMID 28877994]; SIPA1L3 (IntAct) [PMID 28877994]; SLBP (IntAct) [PMID 28877994]; SLC2A1 (IntAct) [PMID 28877994]; SLC2A3 (IntAct) [PMID 28877994]; SLC3A2 (IntAct) [PMID 28877994]; SMN1 (IntAct) [PMID 28877994]; SMN2 (IntAct) [PMID 28877994]; SMPDL3B (IntAct) [PMID 28877994]; SNRNP70 (IntAct) [PMID 28877994]; SNW1 (IntAct) [PMID 28877994].
SMTN interacts with SNX9 (IntAct) [PMID 28877994]; SORBS1 (IntAct) [PMID 28877994]; SORBS2 (IntAct) [PMID 28877994]; SORBS3 (IntAct) [PMID 28877994]; SORD (IntAct) [PMID 28877994]; SPECC1 (IntAct) [PMID 28877994]; SPECC1L (IntAct) [PMID 28877994]; SPINT1 (IntAct) [PMID 28877994]; SPTAN1 (IntAct) [PMID 28877994]; SPTBN1 (IntAct) [PMID 28877994]; SQSTM1 (IntAct) [PMID 28877994]; SRC (IntAct) [PMID 28877994]; SRRM2 (IntAct) [PMID 28877994]; SRRT (IntAct) [PMID 28877994]; SSB (IntAct) [PMID 28877994]; SSR1 (IntAct) [PMID 28877994]; STARD10 (IntAct) [PMID 28877994]; STOML2 (IntAct) [PMID 28877994]; STON2 (IntAct) [PMID 28877994]; STRAP (IntAct) [PMID 28877994]; STUB1 (IntAct) [PMID 28877994]; STX3 (IntAct) [PMID 28877994]; SUGP1 (IntAct) [PMID 28877994]; SUGT1 (IntAct) [PMID 28877994]; SYNCRIP (IntAct) [PMID 28877994].
SMTN interacts with SYNJ1 (IntAct) [PMID 28877994]; SYNPO (IntAct) [PMID 28877994]; TAGLN (IntAct) [PMID 32774160]; TALDO1 (IntAct) [PMID 28877994]; TARDBP (IntAct) [PMID 28877994]; TBC1D2 (IntAct) [PMID 28877994]; TBC1D4 (IntAct) [PMID 28877994]; TBL1XR1 (IntAct) [PMID 28877994]; TBL2 (IntAct) [PMID 28877994]; TCEA1 (IntAct) [PMID 28877994]; TCOF1 (IntAct) [PMID 28877994]; TFG (IntAct) [PMID 28877994]; TFRC (IntAct) [PMID 28877994]; THG1L (IntAct) [PMID 28877994]; THOC6 (IntAct) [PMID 28877994]; TIMM50 (IntAct) [PMID 28877994]; TJP1 (IntAct) [PMID 28877994]; TJP2 (IntAct) [PMID 28877994]; TJP3 (IntAct) [PMID 28877994]; TMEM43 (IntAct) [PMID 28877994]; TMOD1 (IntAct) [PMID 28877994]; TMOD3 (IntAct) [PMID 28877994]; TMPO (IntAct) [PMID 28877994]; TNKS1BP1 (IntAct) [PMID 28877994]; TNRC6A (IntAct) [PMID 28877994].
SMTN interacts with TNRC6B (IntAct) [PMID 28877994]; TOM1 (IntAct) [PMID 28877994]; TOMM40 (IntAct) [PMID 28877994]; TP53 (BioGRID) [PMID 32807901]; TPM1 (IntAct) [PMID 28877994]; TRIM25 (BioGRID) [PMID 29117863]; TRIM28 (IntAct) [PMID 28877994]; TRIM37 (BioGRID) [PMID 32908313]; TRIM52 (BioGRID) [PMID 33961781]; TRIOBP (IntAct) [PMID 28877994]; TUBA1B (IntAct) [PMID 28877994]; TUFM (IntAct) [PMID 28877994]; TWF1 (IntAct) [PMID 28877994]; TWF2 (IntAct) [PMID 28877994]; UACA (IntAct) [PMID 28877994]; UBB (IntAct) [PMID 28877994]; UBXN1 (IntAct) [PMID 28877994]; UNC45A (IntAct) [PMID 28877994]; USP5 (IntAct) [PMID 28877994]; USP7 (IntAct) [PMID 28877994]; VCL (IntAct) [PMID 28877994]; VCP (IntAct) [PMID 28877994]; VIL1 (IntAct) [PMID 28877994]; VPS26A (IntAct) [PMID 28877994]; VPS37B (IntAct) [PMID 28877994].
SMTN interacts with VTA1 (IntAct) [PMID 28877994]; WDR1 (IntAct) [PMID 28877994]; WDR18 (IntAct) [PMID 28877994]; WDR5 (IntAct) [PMID 28877994]; WDR77 (IntAct) [PMID 28877994]; WDR82 (IntAct) [PMID 28877994]; WFS1 (IntAct) [PMID 32814053]; XRCC1 (IntAct) [PMID 28877994]; XRCC5 (IntAct) [PMID 28877994]; XRCC6 (IntAct) [PMID 28877994]; XRN1 (IntAct) [PMID 28877994]; XRN2 (IntAct) [PMID 28877994]; YAP1 (IntAct) [PMID 28877994]; YBX1 (IntAct) [PMID 28877994]; YES1 (IntAct) [PMID 28877994]; YWHAE (IntAct) [PMID 28877994]; ZBED1 (IntAct) [PMID 28877994]; ZCCHC3 (IntAct) [PMID 28877994]; ZNF703 (IntAct) [PMID 28877994]; ZWINT (BioGRID) [PMID 20360068].